Kinase: CSNK2A2 (casein kinase 2 alpha 2)
Species: Homo sapiens
Database: KEA3, STRING library
Content: functional partners from STRING

Associated proteins (1920):
HTATSF1, TDG, KPNA2, CHCT1, RDH5, NHLRC3, VPS54, DGUOK, TRIM39, ARAF, CDC37, DHX32, UTP14A, AP4B1, LYN, NFIL3, IFT52, TMTC2, PIK3C3, CHD6, KIF5B, BRMS1, RAD54B, CYP24A1, PPM1L,
SMNDC1, DDX50, CRY1, CASP3, TGFBR2, CDH17, CDK17, MXRA5, DHX8, CDH11, GAK, LRRC55, LRRC30, PLCB1, MIB1, RNF135, NOP58, DDX1, ABL2, FAF2, AIRE, RET, NF2, MYL5, TTC16,
MDM2, DNMT1, ACTG1, RPN1, RTN4RL1, PIWIL1, RPS13, EPYC, LRRC37A, CDK3, EIF4EBP1, TRIM66, PHF23, DDX27, EIF4H, IFT140, DDX47, AGRN, PDE4C, ZPBP2, HBS1L, CDC34, TRIB1, CTDP1, NCOA1,
RPL22, MIB2, EIF2A, DHRS9, CHD3, IGF2R, CHD8, ZNF254, HSFX1, CALM2, H4C15, CPN2, SF3A3, VEGFA, GTPBP4, NSD1, PRKCZ, FSD1, TLE3, TRIM10, HMGB4, BMP1, MYH7B, EIF2S2, TBPL2,
UTP18, PIK3C2B, CYCS, TAF1, MIER1, MED4, PITPNM3, LRRC17, TBP, TRIM49C, FKBP8, MYH6, PHF6, RNF186, TCF20, TOP2A, SMAD4, CCNJ, UTP11, LEF1, MAPK7, UCHL3, RPS6KA2, SAC3D1, SHARPIN,
ESF1, SNW1, KPNA5, BAG2, NAA25, ERCC6L2, HSPA8, ASB13, DELEC1, TRIM32, CBFB, NCOA5, H4C12, RXFP2, H4C3, GNAO1, PI4KB, TRIM64B, GRIN3A, GRIN2A, INSR, ATRX, NNAT, TTC12, LRRTM4,
YBX3, PLEK, EIF3F, PASK, SLC9A9, IGFBP1, EEPD1, SNAI1, BMP7, PCGF1, PDCD5, FOS, EIF4A3, SCYL1, MEN1, PI4K2B, VCL, FOXO1, NHLRC1, M6PR, TEKT2, IGFBP3, SF3A2, TRIM7, IQGAP1,
PSIP1, ABCC3, AURKA, BAZ1A, CDK2, SH3RF1, MCM3AP, ANAPC4, DDX10, TRIM46, ABHD10, CD28, PACS2, LRRC38, DCN, VRK1, AUTS2, IGF1R, KLF1, PSMA6, TTC1, TRIM49D2, RUNX1, VASN, GPS2,
RING1, MAPK8, DHX34, KAT6A, ZNF207, JAK2, SPI1, PAK1, DNAJB2, DPY19L2, EIF4B, POU2F3, TBPL1, ELOF1, IMP4, UCK1, GGA2, WASL, PTPRC, DDX46, PIK3CA, IRS2, BCL2L1, DDX28, RHOA,
SPTLC1, CDK15, LGALS4, NGB, RPS6KL1, SPTAN1, LRRC32, RNASEL, KDM6A, EPB41, MGMT, SETDB1, SH3RF2, EEF1B2, GRIN2B, FZD1, LRCH3, CD44, TPST2, ATP2A2, PITPNA, TGOLN2, NRROS, GNAI1, MAPK8IP3,
FGF1, RPL6, LRR1, RAD54L, MAP1LC3A, HUWE1, TPST1, ABCF3, WNT3A, PPP1R2, MRPL37, TRIM21, ASF1A, AP1M1, GRM7, HDLBP, SGTB, MFHAS1, LRRC52, IRAK4, LRRC58, TP53, SNCA, INTS14, PI4K2A,
FAU, PPCDC, POLR1C, CFLAR, PIAS1, SPIB, LINGO3, TRIM2, PTEN, TOP1, KRAS, SLC9A8, JAG1, PDE10A, CDC5L, DICER1, DBF4, SUDS3, VIPR2, WDR5, MYNN, PKD1L1, HSP90AB1, L1CAM, RNF8,
STRA6, EIF2AK3, NPSR1, RASA1, CETN3, LRRN3, RNF208, C21orf91, MEF2D, FGF7, CSNK1G1, PDE7A, ADRA1D, PKD2, AATF, RTF1, LRRC59, STARD10, PPP2R5C, MED23, PRPF40A, GPATCH2, LCK, WNT1, G3BP2,
DRC5, LRTM2, KMT2E, POLM, POMC, SP110, BAZ1B, CSNK2A3, CAMK1D, CEBPB, CCNH, INVS, PPP2R5D, NKTR, EIF4E, DPEP1, FKBP1B, GP1BA, ABCC6, OXSR1, TRIM71, FGF8, MAPKAPK2, PPTC7, PWP2,
WDR75, SUPT5H, PRKDC, IFT80, PTPN2, MAPK15, LRRTM2, ZNF676, LGR4, TCOF1, WRNIP1, OGT, CSNK1E, ATAD2, BBS4, IFT88, USP13, SGK2, EIF4EBP2, TRIML2, CST8, MOV10L1, HSPH1, CDC73, TRIM49,
ACAP3, SIX1, AP2S1, UGT8, BCAP31, SIRT4, MAP3K3, YWHAE, MEGF9, EFTUD2, PRRC2C, CDK5, PTPDC1, TCF7L1, MRPL47, LRRC39, FGF9, PSMC5, APBB1, SRL, ETS1, SEC31A, WDR3, RAP1A, FKBPL,
RABEP1, RPS6KC1, PHKG2, COLQ, H2BC21, AURKC, TSSK6, CECR2, TNNT1, WNT10A, BTNL9, CRY2, ARF5, EIF3B, PPP4C, HIF1A, NFKBIA, RNF111, AKT1, DHX40, RPAP3, FZD9, PACRG, BRAF, SLC71A1,
TNNI2, ABCF1, TRIL, LEP, PARP1, SP140, RAE1, LRSAM1, TBC1D20, HPRT1, H2BC9, CNBD2, IFIT2, MSH2, DAXX, NIFK, SEC63, BCL9, ISLR2, WDR48, SLC8A2, DDX3X, HADH, ACR, ESR1,
TRIM37, BTK, CSNK1D, H4C9, FBRSL1, CSTF2, NUP35, TBL3, PRKACA, EIF3H, C8orf82, DDX31, EEF1G, UBE2G1, NRSN2, FKBP6, H4C14, SYK, RBM19, CDK19, CUL4A, MYCN, RFPL4AL1, EHMT1, CDK11B,
SEC31B, PRPF19, TRIM77, ZNF106, DHX33, RIPK2, NOL10, GTF2A1, DUSP6, STK17A, GPR149, H4C1, FKBP15, PIM3, PCDH7, PPP6C, PPP2R2A, EIF4A2, RNF2, USF2, EMC1, GBA2, PPP1CC, VRK2, PDGFRB,
PRNP, CD4, FAM151B, KPNA6, NKX3-1, LBR, LRRC8E, CHD5, GTF2A1L, DHCR7, DECR1, SSTR5, HDAC1, HDAC9, GNAS, TMPRSS7, ARL4C, PGR, CSNK2A1, FGF5, PPP1CA, POP1, CCND1, WDR46, LASP1,
CASP8, ASCC3, PHF13, TLR4, CDKN2D, KLC4, LRRC53, MZF1, STK38, TTC8, DDX4, GP1BB, PIMREG, MAPK11, IPMK, MYC, PIN4, MPHOSPH10, SFRP1, GNAL, PBRM1, CD8A, RPS9, CLTB, GMCL1,
SGPP1, PXMP4, BSPRY, CD82, TRIM26, NPM1, KLC1, RPS6KA6, SIRT6, RAB1A, DDX42, DNAAF4, H1-7, STK26, PTPRD, CLTC, RAD21, FGF14, TP53RK, POTEF, DHX57, ARG2, SETD1A, ATF1, HIRIP3,
EZH2, ASCL1, EIF3D, ARF6, ARRB2, PLCG1, GRIN3B, LRRC18, FZD7, AP1G2, CCT6B, LRTM1, PDE5A, NCOA2, WDTC1, PLA2G2A, ZNF292, BMAL1, PACS1, FCF1, FGF13, MYLK4, FZD6, S100B, PNN,
TOMM22, BRD4, PSMD11, MAD2L1, ZNF208, EPHA7, CPLANE1, CAMK4, PIK3R1, RPS6KB1, NUP98, PINX1, CRB2, TLR5, STAT1, H4C5, CDC42, NOC4L, HFM1, DR1, CDK1, MFAP1, CCND2, YWHAH, CREM,
TLE1, LRRC4, DLEC1, FAM162B, NPTX2, DHX37, ACACA, NOTCH1, AURKB, PPP2CB, SGK1, KCTD12, MDC1, TPBG, DQX1, ZDHHC14, TDRD12, TRIM45, PRPF38B, LRRC8C, RMND1, RAB10, MDK, TRIM40, DKK1,
FRAT1, FGF17, USB1, PRKAG3, C19orf53, RNF223, TXNDC2, CDC50A, SLF1, PITRM1, STRADB, RRP15, PHKA2, CSNK1G3, SCUBE3, ATXN2, ANKFY1, EPHB3, C1QBP, SLC8A1, YY1, LRG1, HLTF, MAP2K6, PAFAH1B1,
RUVBL1, HRAS, NUCLEOLIN, CSNK1G2, YBX1, BHLHE41, DSC3, MYH10, RAD23B, LRFN5, CBX1, XRCC6, GNG12, DDX49, HSP90AA1, GSTZ1, NKAP, PHF21A, PDE4B, SHANK1, A1BG-AS1, LEO1, HDAC5, PPP1CB, SNAPC3,
TTC4, SPSB4, TRIM60, ERH, LRRC57, LRRN2, ZC3H18, VHLL, RNF113A, ZFP91, COP1, CCNA2, PPP4R1, PPP5C, LIMS1, SARAF, LRRN4, PML, ADGRA2, FGR, EPHA2, TCF7L2, NOTCH3, ZCCHC17, PPAN,
MYF5, INS, MED17, TRIM48, BRWD1, LPIN2, HES6, PHLPP2, KAT2B, THRAP3, SRSF5, CDK9, COX11, CEP83, SNRPD3, DDX43, CUL1, FUBP3, TSPYL2, PIP5K1A, LRRC37A2, NTRK1, GGA3, PHAX, ERMAP,
GRIA1, TPM2, QKI, EP400P1, SYNM, CFTR, DDX53, LRFN4, TRIM74, NHLRC2, TRIML1, PPP2CA, GPATCH4, PPP3CA, TRIM47, FBXL19, GATA1, RTN4R, PRPF4, ZSCAN5A, ZPBP, ADI1, WNT5B, API5, LRRC10B,
ATM, SMO, MAPK10, BMAL2, DCAF7, TRIM42, YBX2, ZFAND4, FMR1, OSGIN2, IL1B, SCRIB, SHPRH, UBE2S, TTC31, RIOK1, DPP9, H4C16, KMT5B, ACTB, SAP18, RRN3, CDKN2C, FKBP3, NEK2,
SUPT16H, GNAI2, CCDC106, FKBP1C, LRIT1, CHADL, TSR1, APPL1, APC2, ATP11B, GET3, TRIM27, PDIK1L, FAM171A1, GTF2E2, CASQ2, FGF20, PDE9A, PPCS, ABCC8, PLEKHO1, HSF2BP, HSF1, PPP5D1P, PDE7B,
FN1, CABP1, TMEM160, SMG1, EIF3C, CHAD, TRIM56, ADGRA1, LTK, DDX56, FLOT2, MARK2, ILK, PKD1L3, BLCAP, TIMELESS, EBF1, KCTD19, BMI1, SMARCA5, CDC27, CARD9, BOLA2, KMT2A, RNF187,
SNRPB2, POLR2C, TDRD9, CDH19, TRIM64C, FBXL3, NNMT, DCLK1, MAP2K5, UTP3, GAPDH, DDX24, PRKACG, AGFG1, CHD7, ABCC12, CDH1, CDH3, ZNF687, RNF39, PDPK1, UTP15, RCC1, TAF1C, MFAP4,
SAT1, GNAT2, OGN, KSR2, XRCC1, ABL1, GKAP1, DDX6, CSN3, NCF1, HIPK2, LUM, EIF3J, PTGES3, PIAS4, HDAC3, DVL1, H4C13, ODF1, BCL2L11, SMYD5, LRRC4C, CDK4, SMARCA4, FOXO3,
TSSK3, SMARCA2, COXFA4, PDZD2, GOPC, PTCH2, HMOX1, FGF4, CHEK1, PKIG, OMD, TSKU, ABCC10, EGFR, SUGT1, TBL1XR1, PCGF5, TMEM243, PTGES3L, TERF1, CDC14A, PHC2, POLR1A, OCLN, STK39,
DDX18, SALL3, ANAPC5, PPP1R1B, CLK3, LRRC26, SETD5, FOXC2, PPEF1, STRBP, IL4R, LRRC63, MAP2K3, CTNNB1, PNKP, ODAD4, ANKRD37, DUSP23, PRKAR1A, APTX, HEATR1, FBLL1, TNNC2, FZD5, SSTR2,
RNF183, TMTC4, MSC, TNKS, SALL1, DUSP13B, SIN3A, PKD1, KIF1B, VHL, GTF2F1, MTOR, NAP1L6P, DDX55, TRIM4, ADAM2, EIF4A1, ABCC5, PPP2R2B, GPATCH2L, CDK18, DDX54, MYH14, S100A4, BUB1,
TRIM63, IP6K2, LPIN3, ANK2, EBF3, PIDD1, KMT5A, NCOR2, KAT2A, UTF1, TRIM15, DDX23, ARF3, LINGO4, PKD2L2, NCOA4, PHB2, DCAF13, USP7, LRCH1, ARK2N, LRIG3, TTBK2, APBB2, PRP4K,
FSD2, COPS5, TMEM143, SYCP3, NDUFB6, TCFL5, LRRC2, DZIP1, CYLC1, CETN1, FIP1L1, PPP3R1, TP53BP1, FKBP11, GNAT1, BCL3, NKAPD1, SET, PRPF8, SOX5, YES1, PIP5K1C, LRRK2, FGF3, PHF5A,
MEIG1, LPIN1, NAB1, NPHP3, TNK1, EIF4E3, AP1B1, IFIT3, FKBP5, TRIM22, NOTCH2, GNA11, SUMO2, LRRC4B, PAX3, PDPR, KPNA1, ABCC1, PPP2R1A, DDX39A, EPPIN, NSD2, SAP30BP, ATAD2B, TRIM13,
APPBP2, PDE11A, HCFC1, CFAP263, XRCC2, MAK16, TNF, LONRF2, ACTA1, FZD3, TRIM11, CRYBB1, IFIT1B, AXIN1, YAF2, DND1, MRPL18, TDRD1, TRIM72, AXIN2, KDM2B, LRRC28, PITPNM2, TUBB4A, ERBB3,
PER3, EPHB2, EIF3A, GPR37, NIM1K, TRIM28, KAT5, GNAI3, EBF4, CRYBA1, TBL1X, ZNF668, BRF1, SUB1, CTNNA2, METAP1, TRIM61, PHIP, MYH9, ERBB2, ASH2L, IWS1, SRRM1, FKBP2, SLC39A7,
NCOR1, IRAK1, RARA, TNKS2, PPEF2, DBF4B, CSNK1A1L, RBCK1, LRWD1, RNF152, ISLR, SLC46A1, RPS16, SLC29A1, GLG1, TRIM25, DNAJC2, ZAP70, NGDN, FIS1, ASPN, STK17B, DDX39B, RPS6KA4, MAGOHB,
DHX16, PIP4K2C, TGFBR1, EBF2, MPHOSPH8, SALL4, BRDT, ABT1, FOXK1, ITFG2, DPF3, CHD4, HDAC8, OR7C1, USP1, IL2RB, TRIM64, MDFIC, PRMT1, LRRC10, SFRP2, CDC40, TIPIN, TRIM51, RAD23A,
PPP2R5A, BTNL8, COL5A1, LRRC7, DHX30, KRR1, FXYD1, NKRF, BHLHE40, NDUFA5, NOP2, NCF2, TRIM43, SRP19, KDM6B, ECM2, DVL2, GSPT1, STON1, LGR6, USP5, TRIM24, PRKX, TLK1, TXNL1,
PPARD, CD59, SETD2, TRIM52, XPO1, PHKG1, CDK11A, YWHAB, FSD1L, PRKAA2, ADSL, TTC33, CDC50CP, NAP1L4, ABCD3, ZNF592, PKD2L1, TRIM55, SFRP4, BAP1, ABCC11, MGST1, MAPK13, SYT13, ATXN3,
DEK, HDAC11, PDCL, RPP38, RELA, PIM1, DHX9, CCNL2, DHDDS, CDKN3, DDX51, SUPT6H, WEE1, PI4KA, GNA13, PMM1, PKP3, GSPT2, LGR5, PRELP, DMWD, KIF1C, PAK1IP1, CDK10, FBXW11,
CCNF, TRIM3, OVOL1, SHOC2, CRB1, FBXO10, FKBP1A, LRRC34, NAP1L1, SPACA1, CCDC28B, GTF2A2, ADGRA3, RCL1, ITPKB, CDKN2B, FXR2, PRKAG2, RXFP1, KIF5C, HDAC2, HNF4A, TEN1-CDK3, SRSF6, UBE2E3,
ARHGEF4, SMARCE1, RPL22L1, TRIM41, PTCH1, TRIM35, PPP3CC, PPP3CB, RRP1B, TEX10, WDR43, NUP160, PROK2, PTGS2, SKP2, DACT1, PPIA, ANKRD40, MEFV, CDC37L1, RAF1, KPNA4, SGTA, MAPK14, HSPA9,
FBRS, UBE2I, TRIM34, IFT20, IL16, TTC28, RAB11FIP5, TRIM49D1, GCFC2, PRRT4, RASSF1, BRD8, PICK1, TAF13, ABCA1, CTLA4, ERCC6L, APC, HOXB7, MRPL16, TRIM49B, UBE2E1, SMC2, FBXO38, HSD17B8,
HADHB, HMGA2, DDX41, RSRC1, SPAG1, CSNK2B, CDX2, CLK4, H4C11, NFKB1, POLR3A, SYNGAP1, LRIT2, EIF1B, ARF1, SOX2, ATF2, SCYL3, MEF2C, BYSL, MAPK6, YTHDC2, FKBP14, FZD2, LRRIQ4,
NAA30, DBR1, SCAI, TAB2, ICA1L, ADIPOR1, AFAP1L1, NOM1, HTT, GTF2E1, KDM1A, STAT3, TMEM65, MED20, SIRT2, AGO2, PTPA, ERCC6, FRZB, CERS6, LRCH4, TRIM5, MS4A1, GNAT3, AKT3,
ERBIN, APP, VSX1, ARL6IP4, SRBD1, BSG, CDKN2A, WDR82, CHEK2, TRIM69, TLR2, ETNK2, MAF1, SH3RF3, CTNNBIP1, LRRTM3, TLR6, RUNX2, RFPL3, LRFN1, PPP2R5E, IER5L, AP1S1, SRCAP, RNF149,
STX1A, RFPL4A, STK24, PDE4D, ITPKC, SSRP1, PIK3CB, ABCC9, BCLAF1, MAP3K11, SNX6, RACK1, H4C4, ZNF644, PRKAR2B, NCAPG, HDGF, TNP1, CCNB1, SPATA16, LRRC66, ZRANB3, SRPK3, MEF2A, ILF3,
H4C8, CDC14B, BAZ2B, WDR36, YWHAG, AP3D1, SDAD1, LRMDA, PHRF1, CENPI, SRPK1, SIRT5, YWHAZ, PRKAR1B, NAPB, RYBP, DHX15, SNX15, STRADA, PNO1, FKBP4, PPM1E, TRIM59, PDE6A, TRIM73,
MID1, TOP2B, PTER, TTC32, SQSTM1, PHF20, FKBP7, SHC1, EGF, HSP90B1, PITPNC1, TMTC3, PLP1, LONRF3, CALCRL, PSMA3, CPEB1, CSNK1A1, PTP4A3, SALL2, PCF11, TRIM33, TNP2, BTRC, MAP3K7,
ANK1, IRF3, TOMM34, PCGF6, TRIM38, CRYZ, CHRM3, H3-7, TFAP4, GNAQ, DVL3, NUAK1, EBNA1BP2, MYB, DKC1, PLRG1, CTR9, TTC24, FKBP10, OPTC, PDE4A, SCNN1A, IGFALS, CALM3, SLC6A16,
CDK16, SYNRG, PRM2, NHLRC4, ZNF277, NAP1L2, UBE2E2, TRIM62, SPP1, DNAJB6, CDC25C, HSPA1A, HDAC10, NR3C2, LRRC70, ELL, LRFN2, RPS6KA1, DPY19L1, SIN3B, KHSRP, NUAK2, MAGOH, TESK2, CDH20,
TMTC1, KERA, MYH11, RRP36, CAMK1G, WNT16, MAP2K2, SUMO1, LOXHD1, HSFX2, ISG15, STK40, PITPNB, ZBTB11, HDAC7, RAD54L2, AR, SETSIP, NRAS, PYDC1, NOP56, FYN, VRK3, LRRC1, SURF6,
COMTD1, TRIM65, CDH7, GGA1, NCAPD2, UBTF, SOX9, SSTR3, KSR1, TRIM6, RRP7A, RPS6KA5, CYB5B, LRRC15, NOL6, BGN, COL2A1, OMG, XRCC4, UBE2R2, PCGF3, DKK3, KPNB1, PER2, GNAZ,
PHF20L1, HASPIN, PPP1R7, GRIN2D, H4C2, NSD3, GALNT3, NDUFB8, PKDREJ, IP6K1, LRRK1, PBK, CDK6, USF1, NPAS2, RGS19, HAGHL, CLIP1, TRIP12, ITPR2, PRKAG1, COIL, SLC18A2, TBC1D15, FRAT2,
MAN2A2, FUNDC1, EIF2B2, RNF220, PSKH1, TSSK2, MAPK3, RIPK4, SOCS3, NDUFAB1, FZD8, GSK3B, PPP2R1B, TERT, TCF7, KIF5A, CALM1, BUB3, LGALS3, ANXA5, CCNE1, LRIT3, FGF16, NECTIN3, PKMYT1,
IKZF1, DHX36, TRIB3, PDE6B, ROCK1, PYGO1, PNCK, GNA12, COPS2, NPIPB3, LRRD1, UTP14C, AKAP3, MAPK4, HELLS, PRKAR2A, VSX2, PAF1, TRIM31, KAT6B, MAPK12, PDE2A, NCCRP1, SMC4, EEF1A1,
BTNL3, BRWD3, CDK7, CETN2, UTP4, TRIM17, BCR, TRIM8, TRAP1, H2BW1, ARNT2, DDX21, SIRT1, ZNRD2, CNTRL, CFAP57, IP6K3, CDKN1B, LEPR, GNA14, LRRC8D, AKT2, DDX5, IFIT5, NAP1L3,
DDX17, STN1, LINGO2, SRC, GP5, MAP3K8, PDE6C, PPP2R5B, SPRYD4, NAP1L5, DDX20, HMGA1, TIMP3, NCOA3, CRLF3, CHD9, GRIA2, SNRPA1, MAPKAPK3, NOTCH2NLA, GRIN2C, EP300, FBXW2, ABCC4, ANKRD44,
BRCA1, CCT6A, TTC19, LRRC8A, IL6, EP400, NKX1-1, RTN4RL2, ATR, UBXN8, CDKN1A, PLK1, REEP5, TSC2, RIOK2, BACE1, PPP1R8, IGSF10, LINGO1, NELL2, NQO2, RNF113B, SGPP2, GTF2B, STIP1,
GRIP1, PIM2, CTBP2, LRRC31, KLC2, SRPK2, WAS, UBE2K, IFIT1, BAZ2A, TTBK1, TRIM36, PAX7, EIF5, UBE2V2, FMOD, DSC2, SCYL2, SP140L, HSF4, CAST, NUMA1, AP1G1, RIOK3, TRIM54,
COPS6, PHKA1, PIN1, BRD3, CMYA5, ATF6, DHX35, UBXN7, PLPP1, CWC15, SPRY1, REM1, GRB2, PPP3R2, CCNL1, PIK3C2G, TSSK1B, SMAD3, LRP5, HDAC6, BICC1, HMOX2, CREBBP, MECR, MAP3K19,
PSKH2, NUTF2, FKBP9, ANK3, IL2, EMG1, TRNAU1AP, NDUFS5, PODNL1, TRIM58, SSTR1, TRIM50, AP2B1, CAMK1, FOXN4, FZR1, TRMT6, CSTF2T, PTPN1, STK25, CREB1, EIF2B5, GTF2F2, SMARCA1, SMARCAL1,
RNF112, ALB, TP73, MAPK1, OTP, FGF2, YWHAQ, UTP6, PODN, RPS6KA3, SPON1, JUN, BRD2, PDCD11, DNAJC1, INO80, SRSF4, FBL, TAF1L, NR1D2, AQP4, BOLA2B, LRRC69, ARNT, IMP3,
TAF3, SEC23IP, PTP4A1, BRMS1L, PRKAA1, PPARG, CDC50B, MED6, MBNL1, H4C6, POLR2A, LRRC8B, LRFN3, GNA15, CAV1, XRRA1, HMGB2, PMM2, CRYM, SGPL1, RAB1B, PRPF38A, RFPL1, HCFC2, FOXO4,
MAP2K1, NAE1, LRRC37A3, KLC3, MID2, CTNNA1, TLR3, CLOCK, TPBGL, MED15, TTK, TRIM68, ADAM20, BMX, BMPR1A, PER1, TMOD3, SEC61G, GP9, FOSL1, NOP53, RBX1, CUL4B, NOLC1, HDAC4,
BUB1B, PITPNM1, SHANK2, PIK3R4, CDH13, CHD1L, MTFMT, FURIN, PRKACB, DDX59, MAST1, MUSK, CBX3, BPTF, SLC39A3, SIRT7, DYRK1A, ABCC2, TMEM253, POLI, CBX5, SP100, HNRNPC, FOXK2, GOLPH3,
HADHA, NR1D1, SLBP, SLC2A13, OLIG2, TM7SF2, SKP1, LRRC24, TBC1D17, CHD1, PHF21B, FUBP1, NAT10, LRRTM1, BTF3, RNF182, RRP1, NCAPH, MOS, TBCA, POLD1, EPRS1, RFPL4B, DRD2, PCM1,
TTLL7, ADIPOQ, SRRM2, IKBKB, HSF2, BCL11A, SPSB1, ARHGEF17, DHX29, PUM3, TIMM50, DHX38, MICAL3, LRRN1, LRRC19, BID, CD5, NELFB, VCP, TMEM121B
